microRNA set: UGCGCAA
Species: Sus scrofa
Database: miEAA, miRBase Seed family mature

microRNAs (1):
ssc-let-7i-3p
